NO36
Homo sapiens, Enrichr library DepMap CRISPR GeneDependency CellLines 2023

Set type: genes whose CRISPR knockout reduces the fitness of a cancer cell line
Resource: https://depmap.org/

Genes (581):
AASDHPPT, CTAGE9, WDR73, XRCC2, MTRF1L, PTDSS1, ATIC, ICE2, ACACA, VPS39, CCND3, PDCD6, PPP6C, CSH2, EMC4, MORC2, MMGT1, CNOT2, COIL, PRDM10, SLC20A1, GNPNAT1, MRPL17, PGM3, ZFP36L2,
AP2A1, TSSK6, EMC1, MRPS27, SELENOH, CHTF18, MRPS2, FOSL1, EEF1AKMT3, CREBBP, HMGN1, REV3L, ATXN10, POLE3, MRM3, ATP5MG, BRAT1, MRPL54, ATP5MC1, MIGA2, SLC25A41, TEDC1, INTS15, EHMT2, UXS1,
BARD1, COQ7, UBE2A, HDAC2, ARF1, DLD, OSBPL9, STRIP1, IPPK, TUBD1, MKRN1, RBM18, UMPS, NDUFV2, OST4, GOLGA8R, ABRAXAS1, PUS7, ASPM, PIGH, SDHAF1, SLC2A1, FERMT2, FANCM, RPL41,
SETD2, PPME1, NASP, HSD17B12, STEAP3, CHP1, SSBP1, HNRNPR, COASY, BCS1L, IRS2, VPS52, AP2A2, MRPL9, ERBB2, MAEA, RBSN, TRIM28, LST1, HEXIM1, NDUFA6, ARL10, HSF1, ZC3HC1, PDCD5,
TIPRL, EPOP, TAFAZZIN, CENPX, RELA, MRPL12, NDUFA2, MTX2, CENPU, DROSHA, ATRX, SLC4A7, RNF40, GATB, ZNF273, NAMPT, CA5A, CPD, COXFA4, LIPT1, KRTAP10-9, FAAP20, COX6C, UBIAD1, STX10,
MIIP, LRRC37A3, IMPDH2, PDCL, TSC22D2, EIF4E2, SDHAF2, UQCR11, ARID2, VKORC1L1, ZNF593, MEAF6, SDHB, QRICH1, TPRKB, ARPC2, MRPL16, DCPS, NKX2-5, SPTSSA, SETDB1, HOXB3, MRPL58, KAT2A, WARS2,
ESCO2, MRPL44, TOMM70, DICER1, COG4, AGPAT5, EIF5AL1, MEN1, PDCD6IP, UBE2S, UFC1, LSM12, NAA35, RPS6KA4, CDS2, NANS, RHOA, SUZ12, METTL17, EXOC8, HID1, MRPL48, CHMP1A, NPEPPS, SCO2,
NDUFC1, TMSB10, BMPR1A, SLC25A38, PFDN4, HDAC4, CAD, DDX1, ZC3H3, SLC33A1, WAPL, NUTM2A, GNG5, PFAS, UFM1, MPHOSPH8, HAPLN4, BCAP31, CKS2, DDX28, MRPL40, VPS16, ADSS2, TECR, MZT2A,
MAPK14, WDR48, PDPR, ZNRD2, H2AC7, SPCS1, PNISR, GFM1, POLR3D, DNLZ, IMMT, RILP, RSAD1, CYB5R4, COA3, ATP5PF, LGALS9, AURKAIP1, MDM2, KAT7, ATG9A, OR2T27, REXO2, CMIP, HASPIN,
ORC3, LRRC37B, ZBTB7A, PRKRIP1, JUNB, SUCLA2, MRPS9, PDSS2, CACNA1G, BRCA2, WDR83OS, RAB7A, MRPS25, MYADM, NSUN4, CPAP, LSM14A, PSME3, UBR5, ZFR, YEATS2, UFL1, ZNF185, TIMM8A, USP1,
CLDN6, ANKRD65, NDUFS2, CDK6, NAA38, FAM50A, RAB10, TRNAU1AP, EXT2, SIGLEC11, COX5B, KPNA2, ITPK1, KGD4, ATP13A1, RPUSD4, MRPS15, KIF14, LMNA, MYG1, ABHD15, SLC3A2, NMNAT1, PDLIM7, LENG1,
DLST, H1-2, GET1, POLDIP3, COA6, OXSM, OR7C2, XRCC4, RABIF, GATAD2A, TRMT61A, MECR, EAF1, FAAP100, MRPS28, TEDC2, ALDOC, QRSL1, MBTD1, NUFIP2, PARL, TGFBRAP1, KMT2D, ABHD11, PTCD1,
COX4I1, PMVK, CSDE1, MRPL24, AKTIP, TADA3, MRPL47, KDSR, NDUFA13, C17orf58, ENO1, ATP5ME, MRPS6, KRAS, TRAF4, GART, ZC3H10, PTK2, SNX14, MRPS35, UNC50, PRADC1, EIF3L, UQCC1, CEP131,
DHODH, FLVCR1, GGN, HNRNPA1, FLII, RRP36, EDC4, EGR2, KRT31, MLX, TNPO1, TADA2A, ZFHX3, SLC35B2, POT1, SSX5, SSH2, ANKRD52, MDM4, HSPA14, PRDX1, ZBTB2, GNE, NDUFB8, CDC50A,
UQCC3, FBXL6, KRT33A, PNKP, COX6B1, CD2BP2, ZNF143, FCHO2, SLC30A9, SHOC2, RIT1, STXBP3, H3C4, XYLT2, JUN, VPS4A, WASHC2C, TRMT10C, PAK2, MRPL15, PPP6R3, USP32, SLC35A1, TMEM11, MBNL1,
MTO1, UQCRB, MICOS10, PEX6, CENPP, RPIA, SEPHS1, RANBP1, NFE2L2, TMX2, TWF1, OR1E2, PPCDC, AHCYL1, IBA57, KIF2C, NAV1, PMM2, KRTAP4-3, PEX1, SLC31A1, GMNN, WRAP73, MXRA7, MPRIP,
COA5, TWNK, PALB2, TSLIG3B, POC1A, COX11, HARS2, C1QBP, COX10, EPC1, ELOF1, TUBE1, NACA2, CS, AZIN1, MRPS7, COA7, ACTR5, RPUSD3, COPS9, CYB5B, MRPL28, ZNHIT1, KMT5B, NAF1,
VPS45, NCKAP1, NFU1, BORCS5, ITGB5, NCOA4, FBXO22, CIT, NDUFB4, TRAPPC2L, KLF16, ITGAV, MRPL46, LIAS, HAPLN2, ERAL1, AARS2, RAB5C, GNB1, SLC25A28, GET4, TKT, CDK5RAP3, HTT, SOS1,
RCC1L, MT2A, SRM, MTCH2, USP17L13, PRPF39, RFK, COQ2, HEATR3, VTI1B, H2AC8, DHX30, TSFM, SLC7A5, DNAJA1, XRCC1, UBA5, CHTOP, FGFR1, B3GALT6, MRPS31, PPM1D, ATP23, DYNC1LI1, POLE4,
CYP2A13, RMND5A, EARS2, POLG2, RFC1, PPP2R2A, GOT1, FARS2, GABARAP, LCMT1, LGALS9B, PSPC1, BCL9, KXD1, PPP4R3A, PPA2, MCMBP, PDE12, MRPL18, GPI, RTRAF, CAB39, MRPS30, SPNS1, PARS2,
SNX13, AP2B1, RAB6A, MSL1, TMEM165, NAA30, TEPSIN, RPP25L, MRM2, BRAP, HNRNPA0, ZNF367, UBE2Z, TADA2B, SLC25A26, NDUFA8, OR2T2, ZC3H13, HEMK2, NME2, PRORP, IDH3A, MPP3, CYC1, EXTL3,
BRI3, PRCC, SEPHS2, FPGS, MUC20, SMPD4, CYP27B1, MRPL19, UQCRQ, STIP1, VAPA, PPP1CC, PPCS, METTL1, UBE2H, ANKRD49, GLRX3, TUBG2, VCL, UQCR10, RARS2, AKIRIN1, HSP90AB1, CHCHD3, EPC2,
MRPL23, KIF18B, HSD17B10, KHSRP, CHTF8, THOC6, CHKA, NFRKB, WDR26, NOSIP, TCERG1, MTHFD1, PTAR1, GOLGA6B, EXT1, SDHA, KDM8, EMC6, VPS54, TEFM, GLS, NR2C2AP, E2F3, RBBP7, PTBP1,
CNPY2, MRPL20, SUCLG1, ARMC5, YAP1, CITED4
